KDM2B (lysine demethylase 2B)
Homo sapiens, ChEA3 tissue library, heart

Content: genes co-expressed with the factor in samples of this tissue

Co-expressed genes (300):
SINHCAF, RCC2, HMGB3, PAICS, CDCA5, RMI2, RNASEH2A, SALL2, PHF21B, RAD54L, CDCA8, SPAG5, CHEK2, MCM7, CELSR3, KIF2C, PTMA, CDC25A, PFAS, SKA3, NUDT10, ORC1, TCF3, FBL, AUNIP,
NKAIN1, PAK1, TIMELESS, DDX11, SMARCD1, GPC2, CENPH, RRP1B, SSRP1, NUP210, HSP90AB1, PATZ1, CCNB2, CEP72, SEMA6A, PKMYT1, CAD, MYBL2, MCM6, UNG, ZNF496, MREG, TGIF2, INAVA, RAB38,
KPNA2, NELFA, CDC25C, TTLL4, RUVBL1, SBK1, NCAPG2, SALL3, LPAR2, CDCA4, SULT4A1, ESRP2, FLVCR1, HNRNPC, NLE1, ZNF48, CKS1B, NPM1, SMARCA4, NONO, LMNB1, ZNF649, PSRC1, AUTS2, CLDN6,
MCM2, GINS2, SAE1, SLC25A13, SEPHS1, NCAPH, HIC2, KDM1A, CHEK1, B3GALT5, CD24, ZNF589, DNMT3A, ESPL1, SNRPA, CDC20, BUB1B, CCNB1, RND2, SRSF7, SLC5A6, ALDH7A1, EFNA4, TDRP, FANCD2,
GTF3C2, NOLC1, GINS1, JPT2, MTF2, ELOVL6, TESMIN, ARHGAP19, MSH6, HJURP, UBE2C, TMEFF1, LIG1, SNX5, PIF1, NELL2, GEMIN4, DEPDC1B, EPHX3, CENPV, PAFAH1B3, CDYL, ADD2, SACK1D, PLK1,
SLC7A3, PPAT, PHGDH, INCENP, KIF5C, NET1, MAP3K9, VANGL2, PIPOX, ZIK1, DSCC1, SET, PASK, IGF2BP2, GYG2, KCNQ2, CECR2, FANCA, EHMT2, MIS18A, ABRACL, PHLPP1, CCT2, PIMREG, CERS1,
DLGAP5, GABRQ, KDF1, ZNF74, KIF4A, NAT10, PRSS8, TRIP13, FOXH1, TRIM28, MTA3, SV2A, MCM10, RNF44, FOXM1, RFWD3, RAN, CDC6, RCOR2, CCT5, GPR143, TMEM125, NUP62, SELENOV, LOC102724560,
RASAL1, MASTL, TEDC2, MYO19, POC1A, RPS10, LAS1L, LMNB2, ZNF695, ZNF195, SACK1H, FRAT2, DRAXIN, BOD1, MYCN, RPS6KA1, KHDRBS1, KIF21B, FOXA3, WDR5, PHF13, ESRP1, NSUN7, DPF1, NUP205,
SF3B2, ZNF689, NIPSNAP1, XRCC5, SEPTIN3, LSR, FGFR4, GNG4, RFC5, ZMYND8, PHC1, ZWINT, CCNF, RP5-862P8.2, LLGL2, PDCD2L, SYNGR3, ZNF581, AP1M2, SF3A3, RFC3, BUD13, CCNA2, SRSF2, PSPC1,
DLG3, SPMIP5, SNRNP200, BEND3, MEX3A, PDCD11, MAP7, EFTUD2, CDCA7, SMC3, TRAIP, EEF1A1, TDP1, CPSF4, HNRNPUL1, NUP85, CLDN3, ZNF93, MSI1, GMNN, CRB3, ZNRF3, GTSE1, HASPIN, TMEM97,
PTBP1, PCNA, CRYBG2, CAMSAP3, NLRP2, FANCI, CDH1, PLCXD1, ZNF574, VASH2, VPS33B, ZNF786, UGT3A2, NKX1-2, MSH2, SPRING1, GLDC, C16orf96, POLE, EPHA1, HAPLN4, CCT4, JPH3, ADGRG5, GMPS,
TCF7, DENND1C, CBLC, UMPS, KRTCAP3, AURKA, MED28, SNRPB, CENPU, EPCAM, UTP18, STX3, GDAP1L1, GSTZ1, TTI1, GPRIN2, ZBED4, ZNF134, RPL10A, TSPYL3, ABCF1, ZSCAN21, SPINT1, ZMYM3, SFPQ
